NUP205 (Homo sapiens): relations recorded in curated interaction databases

NUP205 interacts with ACE (IntAct) [PMID 24502978]; ACE2 (BioGRID) [PMID 36057605]; ACOT7 (IntAct) [PMID 24502978]; ACSBG1 (IntAct) [PMID 24502978]; AHCTF1 (IntAct) [PMID 24315095]; AHSA1 (IntAct) [PMID 24502978]; AKAP1 (BioGRID) [PMID 34079125]; ANKRD55 (BioGRID) [PMID 31620119]; APEX1 (BioGRID) [PMID 34079125]; ARHGAP19 (IntAct/BioGRID) [PMID 32203420]; ARHGAP36 (IntAct/BioGRID) [PMID 32203420]; ATAD2 (IntAct) [PMID 24502978]; AURKAIP1 (IntAct/BioGRID) [PMID 29568061]; AURKB (IntAct/BioGRID) [PMID 29568061]; AXL (IntAct/BioGRID) [PMID 35384245]; BET1 (IntAct/BioGRID) [PMID 29568061]; BICD2 (BioGRID) [PMID 35831314]; BIRC3 (BioGRID) [PMID 30948266]; BRD4 (BioGRID) [PMID 32416067]; CCDC8 (BioGRID) [PMID 24711643]; CCNF (BioGRID) [PMID 36114006]; CD247 (IntAct) [PMID 24502978]; CD70 (BioGRID) [PMID 33961781]; CDC34 (BioGRID) [PMID 29564676]; CDC42 (BioGRID) [PMID 31871319].
NUP205 interacts with CDK7 (IntAct/BioGRID) [PMID 29568061]; CDK8 (IntAct/BioGRID) [PMID 29568061]; CDK9 (BioGRID) [PMID 26209609]; CENPA (BioGRID) [PMID 34079125]; CEP128 (IntAct/BioGRID) [PMID 26638075]; CEP164 (IntAct/BioGRID) [PMID 26638075]; CFLAR (IntAct) [PMID 24502978]; CFTR (IntAct) [PMID 26618866, 36012204]; CHMP4A (BioGRID) [PMID 35831314]; CHMP4C (BioGRID) [PMID 31586073]; CIC (BioGRID) [PMID 29844126]; CIT (BioGRID) [PMID 31586073]; CLIP1 (BioGRID) [PMID 35271311]; CLN3 (IntAct/BioGRID) [PMID 20562859, 23464991]; CNTRL (IntAct/BioGRID) [PMID 26638075]; COIL (BioGRID) [PMID 34079125]; COMTD1 (BioGRID) [PMID 33961781]; COPZ1 (BioGRID) [PMID 35271311]; COX14 (IntAct/BioGRID) [PMID 29568061]; CUL3 (IntAct/BioGRID) [PMID 21145461, 35563538]; CUL7 (BioGRID) [PMID 24711643]; DCPS (BioGRID) [PMID 29478914]; DDRGK1 (BioGRID) [PMID 32807901]; DDX5 (DIP) [PMID 25210169]; DHX9 (IntAct) [PMID 24502978].
NUP205 interacts with DNAJC30 (BioGRID) [PMID 33961781]; DNASE1L3 (IntAct) [PMID 24502978]; DNHD1 (IntAct) [PMID 24502978]; DPP4 (BioGRID) [PMID 34709727]; DUSP10 (BioGRID) [PMID 28675297]; DUSP2 (BioGRID) [PMID 28675297]; DUSP26 (BioGRID) [PMID 28675297]; E2F3 (IntAct) [PMID 22157815]; EED (BioGRID) [PMID 24457600]; EEF1G (IntAct) [PMID 24502978]; EGLN3 (BioGRID) [PMID 26972000]; EIF2S1 (BioGRID) [PMID 35831314]; EIF5A (IntAct/BioGRID) [PMID 24502978, 35831314]; ELOA (BioGRID) [PMID 35831314]; ENO1 (BioGRID) [PMID 22658674]; EPHA1 (IntAct/BioGRID) [PMID 35384245]; ESR2 (IntAct/BioGRID) [PMID 21182203, 25604459, 29509190]; EWSR1 (IntAct) [PMID 24502978]; EZH2 (BioGRID) [PMID 27634302]; FANCD2 (BioGRID) [PMID 31180492]; FBL (IntAct/BioGRID) [PMID 29568061]; FBXL13 (BioGRID) [PMID 29348145]; FBXO6 (BioGRID) [PMID 22268729]; FBXW4 (BioGRID) [PMID 23658844]; FDFT1 (IntAct/BioGRID) [PMID 30021884].
NUP205 interacts with FGFR3 (IntAct/BioGRID) [PMID 35384245]; FLT1 (IntAct/BioGRID) [PMID 35384245]; FLT3 (IntAct/BioGRID) [PMID 35384245]; FLT4 (IntAct/BioGRID) [PMID 35384245]; FN1 (IntAct/BioGRID) [PMID 19738201]; FOXB1 (IntAct/BioGRID) [PMID 25609649]; FOXG1 (IntAct/BioGRID) [PMID 25609649]; FOXI2 (IntAct/BioGRID) [PMID 25609649]; FOXL1 (IntAct/BioGRID) [PMID 25609649]; FOXL2 (IntAct/BioGRID) [PMID 25609649]; FOXQ1 (IntAct/BioGRID) [PMID 25609649]; G3BP1 (IntAct/BioGRID) [PMID 26777405, 34901782]; GPR182 (BioGRID) [PMID 33961781]; GPR45 (BioGRID) [PMID 33961781]; GSK3B (IntAct/BioGRID) [PMID 29568061]; H2AZ2 (IntAct) [PMID 24502978]; H4C1 (IntAct) [PMID 24502978]; H4C11 (IntAct) [PMID 24502978]; H4C12 (IntAct) [PMID 24502978]; H4C13 (IntAct) [PMID 24502978]; H4C14 (IntAct) [PMID 24502978]; H4C15 (IntAct) [PMID 24502978]; H4C16 (IntAct) [PMID 24502978]; H4C2 (IntAct) [PMID 24502978]; H4C3 (IntAct) [PMID 24502978].
NUP205 interacts with H4C4 (IntAct) [PMID 24502978]; H4C5 (IntAct) [PMID 24502978]; H4C6 (IntAct) [PMID 24502978]; H4C8 (IntAct) [PMID 24502978]; H4C9 (IntAct) [PMID 24502978]; HLA-B (BioGRID) [PMID 33961781]; HNRNPA1 (IntAct/BioGRID) [PMID 22446626]; HNRNPA3 (IntAct) [PMID 24502978]; HNRNPCL2 (IntAct) [PMID 24502978]; HNRNPH1 (IntAct) [PMID 24502978]; HNRNPU (IntAct) [PMID 24502978]; HOXC10 (IntAct/BioGRID) [PMID 21988832]; HSPA1A (BioGRID) [PMID 32687490]; HSPA1B (BioGRID) [PMID 32687490]; HSPA7 (BioGRID) [PMID 32687490]; HSPA8 (BioGRID) [PMID 32687490]; HYOU1 (BioGRID) [PMID 26344197]; IFI16 (BioGRID) [PMID 25693804]; ILK (IntAct) [PMID 17353931]; ILVBL (BioGRID) [PMID 33961781]; IQANK1 (IntAct) [PMID 24502978]; ISG15 (BioGRID) [PMID 33024031]; ITGA4 (BioGRID) [PMID 22623428]; KDR (IntAct/BioGRID) [PMID 35384245]; KIF20A (BioGRID) [PMID 31586073].
NUP205 interacts with KPNB1 (IntAct/BioGRID) [PMID 26496610]; KRT18 (BioGRID) [PMID 34079125]; KRT8 (BioGRID) [PMID 34079125]; LAMP1 (IntAct/BioGRID) [PMID 29568061, 34079125]; LGALS9 (BioGRID) [PMID 31995728]; LGR4 (BioGRID) [PMID 24639526]; LMBR1L (BioGRID) [PMID 31073040]; LMNB1 (BioGRID) [PMID 34079125]; LRPPRC (IntAct) [PMID 24502978]; LRRK2 (IntAct) [PMID 31046837]; MACROH2A1 (IntAct) [PMID 24502978]; MAGED1 (IntAct/BioGRID) [PMID 17353931]; MALAT1 (BioGRID) [PMID 28973437]; MAPRE1 (BioGRID) [PMID 35271311]; MCF2L2 (IntAct/BioGRID) [PMID 32203420]; MECOM (BioGRID) [PMID 23858473, 30462309]; MERTK (IntAct/BioGRID) [PMID 35384245]; MOV10 (BioGRID) [PMID 22658674]; MTMR3 (BioGRID) [PMID 27432908]; MYC (IntAct/BioGRID) [PMID 17353931, 29467282, 36424410]; NAP1L1 (IntAct) [PMID 24502978]; NCBP2 (IntAct) [PMID 32960270]; NEFM (BioGRID) [PMID 34079125]; NIFK (BioGRID) [PMID 34079125]; NIN (BioGRID) [PMID 28718761].
NUP205 interacts with NKX2-1 (BioGRID) [PMID 28192407]; NLGN1 (IntAct) [PMID 24502978]; NOLC1 (IntAct) [PMID 24502978]; NPM1 (IntAct) [PMID 24502978]; NR2C2 (BioGRID) [PMID 30463901]; NSUN5P2 (IntAct) [PMID 24502978]; NTRK1 (BioGRID) [PMID 25921289]; NUDCD3 (BioGRID) [PMID 22863883]; NUMA1 (BioGRID) [PMID 35271311]; NUP107 (IntAct/BioGRID) [PMID 24315095, 26496610, 35831314]; NUP133 (IntAct) [PMID 24315095]; NUP153 (IntAct/BioGRID) [PMID 26496610, 35831314]; NUP155 (IntAct/BioGRID) [PMID 24315095, 30488537, 34079125]; NUP160 (IntAct/BioGRID) [PMID 24315095, 35831314]; NUP188 (IntAct) [PMID 24315095]; NUP35 (IntAct/BioGRID) [PMID 24315095, 24927568, 32344865]; NUP43 (IntAct) [PMID 24315095]; NUP58 (IntAct/BioGRID) [PMID 26496610]; NUP62 (IntAct/BioGRID) [PMID 24315095, 35831314]; NUP85 (IntAct) [PMID 24315095]; NUP88 (IntAct/BioGRID) [PMID 24315095, 35831314]; NUP93 (IntAct/BioGRID/HPRD) [PMID 9348540, 24315095, 26344197, 35831314]; NUP98 (BioGRID) [PMID 35831314]; NUPR1 (BioGRID) [PMID 32780723]; NXF1 (BioGRID) [PMID 10668806, 22658674].
NUP205 interacts with OBSL1 (BioGRID) [PMID 24711643, 31343991]; OPALIN (BioGRID) [PMID 33961781]; P2RY2 (BioGRID) [PMID 33961781]; P2RY8 (BioGRID) [PMID 33961781]; PEX3 (BioGRID) [PMID 34079125]; PHB2 (IntAct/BioGRID) [PMID 17353931]; PHLDA3 (IntAct/BioGRID) [PMID 17353931]; PLEKHA4 (BioGRID) [PMID 31091453]; POLR1G (BioGRID) [PMID 34079125]; POM121 (IntAct) [PMID 24315095]; PPP1R13L (DIP) [PMID 25210169]; PRC1 (BioGRID) [PMID 31586073]; PRKDC (IntAct/DIP) [PMID 24502978, 25210169]; PRKN (BioGRID) [PMID 35256949]; PTPMT1 (BioGRID) [PMID 28675297]; PTPRN2 (BioGRID) [PMID 28675297]; PWP2 (IntAct) [PMID 24502978]; RAB11A (IntAct/BioGRID) [PMID 29568061]; RAB1A (IntAct) [PMID 24502978]; RAB5A (IntAct/BioGRID) [PMID 29568061]; RAB9A (IntAct/BioGRID) [PMID 29568061]; RAC1 (BioGRID) [PMID 31871319]; RAC2 (BioGRID) [PMID 31871319]; RAE1 (BioGRID) [PMID 35831314]; RAF1 (BioGRID) [PMID 36244648].
NUP205 interacts with RALY (IntAct) [PMID 24502978]; RALYL (IntAct) [PMID 24502978]; RAN (BioGRID) [PMID 35271311]; RANBP1 (BioGRID) [PMID 35271311]; RANBP2 (IntAct/BioGRID) [PMID 24315095, 35831314]; RAPGEF3 (BioGRID) [PMID 20547757]; RCHY1 (BioGRID) [PMID 34091597]; RECQL4 (BioGRID) [PMID 29229926]; RHOA (BioGRID) [PMID 31871319]; RHOB (BioGRID) [PMID 31871319, 34079125]; RHOBTB2 (BioGRID) [PMID 31871319]; RHOD (BioGRID) [PMID 31871319]; RHOF (BioGRID) [PMID 31871319]; RHOH (BioGRID) [PMID 31871319]; RHOJ (BioGRID) [PMID 31871319]; RHOV (BioGRID) [PMID 31871319]; RIC1 (IntAct) [PMID 24502978]; RIN3 (IntAct/BioGRID) [PMID 32552912]; RND2 (BioGRID) [PMID 31871319]; RNF123 (BioGRID) [PMID 29676528]; RNF2 (BioGRID) [PMID 24457600]; RNF4 (BioGRID) [PMID 29180619]; ROS1 (IntAct/BioGRID) [PMID 35384245]; RPN1 (DIP) [PMID 25210169]; RPS24 (BioGRID) [PMID 34079125].
NUP205 interacts with RPS27A (IntAct) [PMID 24502978]; RPS6 (IntAct/BioGRID) [PMID 29568061]; RRP1B (IntAct) [PMID 20926688]; RUFY1 (BioGRID) [PMID 36282215]; S1PR4 (BioGRID) [PMID 33961781]; SEH1L (IntAct/BioGRID) [PMID 24315095, 26496610]; SELENOF (BioGRID) [PMID 35831314]; SF3B3 (IntAct) [PMID 24502978]; SHMT2 (BioGRID) [PMID 22658674]; SIRT6 (BioGRID) [PMID 34244565]; SIRT7 (BioGRID) [PMID 22586326]; SKOR1 (IntAct) [PMID 24502978]; SLC16A11 (IntAct) [PMID 28666119]; SLC25A5 (IntAct) [PMID 24502978]; SLC2A1 (BioGRID) [PMID 33961781]; SLFN11 (BioGRID) [PMID 33536335]; SNAI1 (BioGRID) [PMID 29331416]; SP7 (IntAct/BioGRID) [PMID 35140242]; SRSF1 (DIP) [PMID 25210169]; SSH3 (BioGRID) [PMID 35831314]; STIP1 (BioGRID) [PMID 33239621]; STOM (IntAct/BioGRID) [PMID 27173435]; STYK1 (IntAct/BioGRID) [PMID 32707033]; TADA3 (BioGRID) [PMID 22939629]; TCTN1 (IntAct/BioGRID) [PMID 26638075].
NUP205 interacts with TCTN3 (IntAct/BioGRID) [PMID 26638075]; TEK (IntAct/BioGRID) [PMID 35384245]; TGOLN2 (IntAct/BioGRID) [PMID 29568061]; TIPARP (BioGRID) [PMID 35439318]; TMEM41B (BioGRID) [PMID 30352685]; TMEM9 (BioGRID) [PMID 33961781]; TMF1 (IntAct) [PMID 24502978]; TOMM20 (IntAct/BioGRID) [PMID 29568061]; TOMM22 (IntAct/BioGRID) [PMID 29568061]; TPR (BioGRID) [PMID 12802065, 35831314]; TPTE (IntAct/BioGRID) [PMID 28330616, 28675297]; TRIM25 (BioGRID) [PMID 29117863]; TRIM28 (BioGRID) [PMID 29955894]; TRIM67 (BioGRID) [PMID 36215168]; TTBK1 (BioGRID) [PMID 17353931]; TUBA1A (IntAct/BioGRID) [PMID 29568061]; UBE2I (IntAct/BioGRID) [PMID 26496610]; UBQLN2 (BioGRID) [PMID 30442662]; UNC93B1 (IntAct/BioGRID) [PMID 30833792]; USP50 (IntAct/BioGRID) [PMID 19615732]; VCAM1 (IntAct/BioGRID) [PMID 19738201, 22623428]; VCP (BioGRID) [PMID 23383273, 29599191]; VIPR1 (BioGRID) [PMID 33961781]; VIPR2 (BioGRID) [PMID 33961781]; VIRMA (BioGRID) [PMID 29507755].
NUP205 interacts with VPS26A (BioGRID) [PMID 35831314]; VPS35 (IntAct) [PMID 24980502]; WDR5 (BioGRID) [PMID 33022573, 37689310]; XPO7 (BioGRID) [PMID 35831314]; XPOT (BioGRID) [PMID 35831314]; ZNF330 (BioGRID) [PMID 34079125]; ZRANB1 (BioGRID) [PMID 35944360].
NUP205 is in a complex with AAAS (IntAct) [PMID 12791264, 14681455, 23090414, 24315095, 26416747, 27016207 and 3 more]; AHCTF1 (IntAct) [PMID 12791264, 14681455, 23090414, 24315095, 26416747, 27016207 and 3 more]; GLE1 (IntAct) [PMID 12791264, 14681455, 23090414, 24315095, 26416747, 27016207 and 3 more]; NDC1 (IntAct) [PMID 12791264, 14681455, 23090414, 24315095, 26416747, 27016207 and 3 more]; NUP107 (IntAct) [PMID 12791264, 14681455, 23090414, 24315095, 26416747, 27016207 and 3 more]; NUP133 (IntAct) [PMID 12791264, 14681455, 23090414, 24315095, 26416747, 27016207 and 3 more]; NUP153 (IntAct) [PMID 12791264, 14681455, 23090414, 24315095, 26416747, 27016207 and 3 more]; NUP155 (IntAct) [PMID 12791264, 14681455, 23090414, 24315095, 26416747, 27016207 and 3 more]; NUP160 (IntAct) [PMID 12791264, 14681455, 23090414, 24315095, 26416747, 27016207 and 3 more]; NUP188 (IntAct) [PMID 12791264, 14681455, 23090414, 24315095, 26416747, 27016207 and 3 more]; NUP210 (IntAct) [PMID 12791264, 14681455, 23090414, 24315095, 26416747, 27016207 and 3 more]; NUP214 (IntAct) [PMID 12791264, 14681455, 23090414, 24315095, 26416747, 27016207 and 3 more]; NUP35 (IntAct) [PMID 12791264, 14681455, 23090414, 24315095, 26416747, 27016207 and 3 more]; NUP37 (IntAct) [PMID 12791264, 14681455, 23090414, 24315095, 26416747, 27016207 and 3 more]; NUP42 (IntAct) [PMID 12791264, 14681455, 23090414, 24315095, 26416747, 27016207 and 3 more]; NUP43 (IntAct) [PMID 12791264, 14681455, 23090414, 24315095, 26416747, 27016207 and 3 more]; NUP50 (IntAct) [PMID 12791264, 14681455, 23090414, 24315095, 26416747, 27016207 and 3 more]; NUP54 (IntAct) [PMID 12791264, 14681455, 23090414, 24315095, 26416747, 27016207 and 3 more]; NUP58 (IntAct) [PMID 12791264, 14681455, 23090414, 24315095, 26416747, 27016207 and 3 more]; NUP62 (IntAct) [PMID 12791264, 14681455, 23090414, 24315095, 26416747, 27016207 and 3 more]; NUP85 (IntAct) [PMID 12791264, 14681455, 23090414, 24315095, 26416747, 27016207 and 3 more]; NUP88 (IntAct) [PMID 12791264, 14681455, 23090414, 24315095, 26416747, 27016207 and 3 more]; NUP93 (IntAct) [PMID 12791264, 14681455, 23090414, 24315095, 26416747, 27016207 and 3 more]; POM121 (IntAct) [PMID 12791264, 14681455, 23090414, 24315095, 26416747, 27016207 and 3 more]; RAE1 (IntAct) [PMID 12791264, 14681455, 23090414, 24315095, 26416747, 27016207 and 3 more].
NUP205 is in a complex with RANBP2 (IntAct) [PMID 12791264, 14681455, 23090414, 24315095, 26416747, 27016207 and 3 more]; SEC13 (IntAct) [PMID 12791264, 14681455, 23090414, 24315095, 26416747, 27016207 and 3 more]; SEH1L (IntAct) [PMID 12791264, 14681455, 23090414, 24315095, 26416747, 27016207 and 3 more]; TPR (IntAct) [PMID 12791264, 14681455, 23090414, 24315095, 26416747, 27016207 and 3 more].